PD120595
Homo sapiens, Probes & Drugs

Targets (10):
- ALDH1A1 (aldehyde dehydrogenase 1 family member A1): biochemical pActivity 4.55
- APBA1 (amyloid beta precursor protein binding family A member 1): biochemical pActivity 5.51
- CACNA1B (calcium voltage-gated channel subunit alpha1 B): biochemical pActivity 5.51
- FBXO3 (F-box protein 3): biochemical pActivity 4.8
- FFP: biochemical pActivity 5.1
- GAA (alpha glucosidase): biochemical pActivity 4.6
- KDM4E (lysine demethylase 4E): biochemical pActivity 4.6
- MAPT (microtubule associated protein tau): biochemical pActivity 4.72
- PKM (pyruvate kinase M1/2): biochemical pActivity 4.6
- TGR: biochemical pActivity 4.95
